Relations of Homo sapiens KIF4A in MSigDB transcription factor motif sets, through Pathway Commons

KIF4A has its expression controlled by E2F1; ELK1; GABPA; GABPB2; LEF1; REPIN1.